morphogenesis of an epithelium (GO:0002009)
Caenorhabditis elegans, WormEnrichr library GO Biological Process 2018

Set type: genes annotated to a Gene Ontology biological process

Genes (44):
- apx-1 (Anterior pharynx in excess protein 1;Delta-like protein;EGF-like domain-containing protein)
- arx-1 (Actin-related protein 3)
- arx-2 (Actin-related protein 2)
- arx-4 (putative actin-related protein 2/3 complex subunit 2)
- arx-5 (putative actin-related protein 2/3 complex subunit 3)
- arx-6 (putative actin-related protein 2/3 complex subunit 4)
- arx-7 (Actin-related protein 2/3 complex subunit 5)
- bar-1 (Beta-catenin/armadillo-related protein 1)
- bus-1 (Acyltransferase)
- bus-18 (Lysophosphatidylinositol acyltransferase 10)
- cdh-3 (Cadherin-3)
- cogc-1 (Conserved oligomeric Golgi complex subunit 1)
- dgn-1 (Dystroglycan 1)
- eff-1 (Protein kinase domain-containing protein)
- efn-4 (Ephrin-4)
- eps-8 (SAM domain-containing protein;SH3 domain-containing protein)
- erm-1 (Moesin/ezrin/radixin homolog 1)
- exc-6 (Excretory canal abnormal protein 6)
- exc-9 (Cysteine-rich protein 1)
- gck-3 (Germinal center kinase 3)
- gpn-1 (GlyPicaN)
- kal-1 (WAP-type 'four-disulfide core)
- lin-17 (Frizzled-4)
- lin-18 (Inactive tyrosine-protein kinase RYK)
- mab-20 (Semaphorin-2A)
- mig-5 (Segment polarity protein dishevelled homolog mig-5)
- paf-2 (Platelet-activating factor acetylhydrolase homolog 2)
- rig-6 (Contactin rig-6)
- sdn-1 (Syndecan;putative syndecan)
- sqv-1 (UDP-glucuronate decarboxylase)
- sqv-2 (Beta-1,3-galactosyltransferase sqv-2)
- sqv-3 (Xylosylprotein 4-beta-galactosyltransferase)
- sqv-4 (UDP-glucose 6-dehydrogenase)
- sqv-5 (Chondroitin sulfate synthase sqv-5;Hexosyltransferase)
- sqv-6 (Xylosyltransferase sqv-6;protein xylosyltransferase)
- sqv-7 (UDP-sugar transporter sqv-7)
- sqv-8 (Galactosylgalactosylxylosylprotein 3-beta-glucuronosyltransferase sqv-8)
- swsn-1 (SANT domain-containing protein;SWI/SNF complex subunit SMARCC2;SWIRM-assoc_1 domain-containing protein)
- vab-1 (Ephrin receptor 1)
- vab-10 (Calponin-homology (CH) domain-containing protein;GAR domain-containing protein;Microtubule-actin cross-linking factor 1;Nesprin-1;Spectrin beta chain)
- vab-2 (Ephrin RBD domain-containing protein)
- vab-23 (C4H2-type domain-containing protein)
- wsp-1 (CRIB domain-containing protein)
- xnp-1 (Transcriptional regulator ATRX homolog)
